PMC9685809-DataSheet 2.pdf-12-SMAD3 SMAD3
Homo sapiens, Enrichr library Rummagene transcription factors

Study: PMC9685809
Set type: gene sets mined from supplementary tables of open-access papers
Resource: https://rummagene.com/

Genes (16):
- APC (APC regulator of Wnt signaling pathway)
- AR (androgen receptor)
- ARID2 (AT-rich interaction domain 2)
- BRAF (B-Raf proto-oncogene, serine/threonine kinase)
- CHD8 (chromodomain helicase DNA binding protein 8)
- DOT1L (DOT1 like histone lysine methyltransferase)
- HGF (hepatocyte growth factor)
- IGF1R (insulin like growth factor 1 receptor)
- JARID2 (jumonji and AT-rich interaction domain containing 2)
- KRAS (KRas proto-oncogene, GTPase)
- PKHD1 (PKHD1 ciliary IPT domain containing fibrocystin/polyductin)
- SDHD (succinate dehydrogenase complex subunit D)
- SMAD2 (SMAD family member 2)
- SMAD4 (SMAD family member 4)
- SOX2 (SRY-box transcription factor 2)
- TP53 (tumor protein p53)
